# Monobenzone BOSS

Organism: Homo sapiens
Source: Enrichr library DSigDB
Set type: genes related to a drug: targets, kinase assay hits, perturbation signatures and literature links
Resource: http://tanlab.ucdenver.edu/DSigDB/DSigDBv1.0/

Genes (20):
CASP3, PPARG, GLI2, SLC7A1, AR, PHETA1, CYP1A2, TYR, IL6, CFB, TNF, BCL2, ESR1, BBS9, TDP1, PLXNA3, CDT1, INS, MPO, NFE2L2
